# 4-anilinopyrimidine 8d

Organism: Homo sapiens
Source: DSigDB
Evidence: kinase inhibitor profiling, Roche panel

Targets (1):
- AURKB (aurora kinase B): Ki 1.99526 nM
